Disease: NESCAV syndrome
Species: Homo sapiens
Database: Rat Genome Database disease ontology annotations
Description: An autosomal dominant intellectual developmental disorder that has material basis in an autosomal dominant mutation of the KIF1A gene on chromosome 2q37.3.
Identifier: DOID:0070039
Synonyms: autosomal dominant intellectual disability 9; autosomal dominant mental retardation 9; autosomal dominant non-syndromic intellectual disability 9; MRD9; NESCAVS; neurodegeneration and spasticity with or without cerebellar atrophy or cortical visual impairment
Parent terms: is a autosomal dominant intellectual developmental disorder
Evidence codes: IAGP association of genotype and phenotype

Genes annotated directly (2):
- KIF1A (kinesin family member 1A): IAGP from ClinVar; IAGP from OMIM; IAGP from ClinVar PMID:16199547; 11 more
- POLR1A (RNA polymerase I subunit A): IAGP from ClinVar PMID:25741868
